# Anarthria speech disorder

Organism: Homo sapiens
Source: DisGeNET, all sources
Class: Disease or Syndrome

Score 0.1 to 0.3 (10):
- FTL (ferritin light chain)
- PODXL (podocalyxin like)
- ALDH18A1 (aldehyde dehydrogenase 18 family member A1)
- TBCE (tubulin folding cofactor E)
- SYNJ1 (synaptojanin 1)
- KMT2B (lysine methyltransferase 2B)
- DNAJC6 (DnaJ heat shock protein family (Hsp40) member C6)
- ATP13A2 (ATPase cation transporting 13A2)
- ALS2 (alsin Rho guanine nucleotide exchange factor ALS2)
- FA2H (fatty acid 2-hydroxylase)

Score below 0.1, mostly text-mined (1):
C19orf12

UMLS: C0234517
